Phenotype: increased phenylalanine level
Species: Mus musculus
Database: Mouse Genome Informatics, Mammalian Phenotype annotations of single-gene genotypes
Description: increase in the amount of phenylalanine (2-amino-3-phenylpropanoic acid), an essential alpha-amino acid that is the precursor of tyrosine, the monoamine neurotransmitters dopamine, norepinephrine and epinephrine, and the skin pigment melanin
Identifier: MP:0030697
Parent terms: is a increased amino acid level; is a abnormal phenylalanine level
Child terms with annotated genes: increased circulating phenylalanine level (7); phenylalaninuria (1)

Genes whose perturbation gives this phenotype (4):
- Aldh7a1 (aldehyde dehydrogenase family 7, member A1): Aldh7a1<tm1d(EUCOMM)Hmgu>/Aldh7a1<tm1d(EUCOMM)Hmgu> PMID:32969477
- Gch1 (GTP cyclohydrolase 1): Gch1<em1Ypt>/Gch1<em1Ypt> PMID:30742839
- Pah (phenylalanine hydroxylase): Pah<enu2>/Pah<enu2> PMID:21640623; Pah<em1Skym>/Pah<em1Skym> PMID:33790381
- Pts (6-pyruvoyl-tetrahydropterin synthase): Pts<tm1Ich>/Pts<tm1Ich> PMID:11517215

Further genes annotated to more specific terms (7):
Spr Slc6a19 Atp8a2 Ndufs4 hph1 Pcbd1 Hnf1a
